# maturity-onset diabetes of the young type 1

Organism: Xenopus tropicalis
Source: Alliance of Genome Resources disease annotations
Evidence codes: IEA electronic annotation

A maturity-onset diabetes of the young that has material basis in mutation in the HNF4A gene on chromosome 20.

Associated genes (2):
- hnf4a (hepatocyte nuclear factor 4 alpha): implicated via orthology, IEA based on HNF4A (Hsa), Hnf4 (Dme), Hnf4a (Mmu)
- hnf4b (hepatocyte nuclear factor 4, beta): implicated via orthology, IEA based on Hnf4 (Dme)

Identifier: DOID:0111099
Synonyms: Diabetes Mellitus Type 2; Mild Juvenile Diabetes Mellitus; MODY1; MODY, Type 1
Parent terms: is a maturity-onset diabetes of the young
